# negative regulation of short-term synaptic potentiation

Organism: Homo sapiens
Source: Gene Ontology annotations
Aspect: biological process
Evidence codes: IEA electronic annotation; ISS sequence or structural similarity

Any process that stops, prevents or reduces the frequency, rate or extent of short-term synaptic potentiation.

Genes annotated directly (1):
- PRRT2 (proline rich transmembrane protein 2): involved in, ISS; IEA

Identifier: GO:1905513
Synonyms: down regulation of short-term synaptic potentiation; down regulation of synaptic facilitation; down-regulation of short-term synaptic potentiation; down-regulation of synaptic facilitation; downregulation of short-term synaptic potentiation; downregulation of synaptic facilitation
Parent terms: is a negative regulation of biological process; is a regulation of short-term synaptic potentiation
Regulates: negatively regulates short-term synaptic potentiation
